GO term: negative regulation of interleukin-3 production
Species: Rattus norvegicus
Database: Gene Ontology annotations
Description: Any process that stops, prevents, or reduces the frequency, rate, or extent of interleukin-3 production.
Identifier: GO:0032712
Synonyms: down regulation of interleukin-3 production; down-regulation of interleukin-3 production; downregulation of interleukin-3 production; negative regulation of IL-3 production
Parent terms: is a negative regulation of cytokine production; is a regulation of interleukin-3 production
Regulates: negatively regulates interleukin-3 production
Aspect: biological process
Evidence codes: ISO sequence orthology

Genes annotated directly (1):
- Havcr2 (hepatitis A virus cellular receptor 2): involved in, ISO
